Organism: Mus musculus
Source: miEAA, miRTarBase mature

microRNAs (1):
mmu-miR-9-5p

microRNA set: Ror1
